EIF2AK1 (eukaryotic translation initiation factor 2 alpha kinase 1)
Homo sapiens, KEA3, HIPPIE library

Content: binding partners from HIPPIE

Interacting proteins (20):
AP3B1, ATRX, CDC37, CDK6, DDX20, DELE1, EAF1, EIF2AK1, EIF2S1, FASLG, H1-5, HSP90AA1, HSP90AB1, HSPA8, LIG4, MDM2, MFAP1, NAF1, POLD1, RBM14
